Macrovascular endothelial cell (MaVECs), Liver
Mus musculus, CellMarker 2.0

Papers: Temporal analyses of postnatal liver development and maturation by single-cell transcriptomics. Developmental cell 2022 (PMID 35134346)
Tissue: Liver
Condition: normal

Marker genes (1):
- Vwf (Von Willebrand factor): experiment (PMID 35134346)
